muscle cell fate commitment
Danio rerio, Gene Ontology annotations

The process in which the cellular identity of muscle cells is acquired and determined.

Identifier: GO:0042693
Parent terms: is a cell fate commitment; part of muscle cell differentiation
Child terms with annotated genes: muscle cell fate specification (4)
Aspect: biological process
Evidence codes: IMP mutant phenotype

Genes annotated directly (1):
- smo (smoothened, frizzled class receptor): acts upstream of or within, IMP PMID:15464578; IMP PMID:16136078

Further genes annotated to more specific terms (4):
- disp1 (dispatched RND transporter family member 1)
- gli1 (GLI family zinc finger 1)
- scube2 (signal peptide, CUB domain, EGF-like 2)
- shha (sonic hedgehog signaling molecule a)
